cardiac chamber morphogenesis
Danio rerio, Gene Ontology annotations

The process in which a cardiac chamber is generated and organized. A cardiac chamber is an enclosed cavity within the heart.

Identifier: GO:0003206
Synonyms: heart chamber morphogenesis
Parent terms: is a anatomical structure morphogenesis; part of heart morphogenesis; part of cardiac chamber development
Child terms with annotated genes: cardiac chamber formation (3); cardiac ventricle morphogenesis (10); cardiac atrium morphogenesis (3); bulbus arteriosus morphogenesis (1); cardiac chamber ballooning (1); heart trabecula formation (2)
Aspect: biological process
Evidence codes: IMP mutant phenotype

Genes annotated directly (3):
- fhl1a (four and a half LIM domains 1a): acts upstream of or within, IMP PMID:23438903
- smarcc1a (SWI/SNF related BAF chromatin remodeling complex subunit C1a): acts upstream of or within, IMP PMID:37083132
- tbx5a (T-box transcription factor 5a): acts upstream of or within, IMP PMID:34372968

Further genes annotated to more specific terms (13):
- rbfox2 (RNA binding fox-1 homolog 2)
- npnta (nephronectin a)
- mybpc3 (myosin binding protein C3)
- arnt2 (aryl hydrocarbon receptor nuclear translocator 2)
- adgrg6 (adhesion G protein-coupled receptor G6)
- mstnb (myostatin b)
- cadm4 (cell adhesion molecule 4)
- hace1 (HECT domain and ankyrin repeat containing E3 ubiquitin protein ligase 1)
- adprhl1 (ADP-ribosylhydrolase like 1)
- klf2a (KLF transcription factor 2a)
- ltbp3 (latent transforming growth factor beta binding protein 3)
- fgf8a (fibroblast growth factor 8a)
- nr2f1a (nuclear receptor subfamily 2, group F, member 1a)
